# LUNG CANCER IN NEVER SMOKERS

Organism: Homo sapiens
Source: Enrichr library GWAS Catalog 2025
Set type: genes mapped to variants associated with a trait
Resource: https://www.ebi.ac.uk/gwas

Genes (27):
- CLPTM1L (CLPTM1 like)
- CDH8 (cadherin 8)
- MTAP (methylthioadenosine phosphorylase)
- NEXN (nexilin F-actin binding protein)
- TENM4 (teneurin transmembrane protein 4)
- CRTAC1 (cartilage acidic protein 1)
- CDH11 (cadherin 11)
- PLXNA2 (plexin A2)
- ARL1 (ARF like GTPase 1)
- UBR2 (ubiquitin protein ligase E3 component n-recognin 2)
- MKLN1 (muskelin 1)
- CCDC50 (coiled-coil domain containing 50)
- LPCAT3 (lysophosphatidylcholine acyltransferase 3)
- VWC2 (von Willebrand factor C domain containing 2)
- TMEM243 (transmembrane protein 243)
- TP63 (tumor protein p63)
- PCARE (photoreceptor cilium actin regulator)
- FUBP1 (far upstream element binding protein 1)
- SPIC (Spi-C transcription factor)
- RIMS1 (regulating synaptic membrane exocytosis 1)
- SHOX2 (SHOX homeobox 2)
- TMEM132C (transmembrane protein 132C)
- OGDH (oxoglutarate dehydrogenase)
- SIGLEC11 (sialic acid binding Ig like lectin 11)
- C1S (complement C1s)
- TERT (telomerase reverse transcriptase)
- CDC14C (cell division cycle 14C)
